# NCOA3 (nuclear receptor coactivator 3)

Organism: Homo sapiens
Source: ChEA3 tissue library, ovary
Content: genes co-expressed with the factor in samples of this tissue

Co-expressed genes (300):
CRH, GATA3, IRX2-DT, FOXI1, TPSP2, CYP4F22, IRX2, PPM1D, DUSP13B, SPMAP2, PSMD6, EEF1A2, RTN4RL1, IRX4, TRIM37, LIN7A, VGF, ATP5F1AP2, PRDX1P1, RPSAP53, CIB3, SULF2, UBE2HP1, MAOB, RP11-77O7.1,
LRRC10B, NME1-NME2, SULT2B1, CTD-2086L14.1, SPTSSB, PPIAP14, RNFT1P3, RPSAP17, BATF, RPSAP66, HEATR6, RPS17P13, MRPL35P2, MSRB2, G6PD, RP11-514P8.7, RPL23AP48, SMARCD2, AC073900.4, CTD-2576F9.1, RPL10P15, KLF17P2, NMB, RPSAP10, RPL7AP58,
EEF1GP1, NTRK2, CLPSL2, TNFRSF18, RP11-283C24.2, RPL36AP39, APPBP2, ZNRF1, CYCSP39, TUBD1, KRT32, SPTSSA, RP11-646D13.1, RPL36AP45, RP11-64K12.1, IGHE, ELF5, IRX5, PPIAP31, DBNDD1, UGT1A8, RP11-371A22.1, SLC25A5P6, RP11-745A24.2, HSPB1P2,
RPS6KB1, PHB1P20, RPL17P43, RPSAP32, RPS8P10, AC018755.16, MCCC2, RPSAP29, CDK7P1, NHP2P2, RP11-107F6.4, RPL7AP4, RHOD, N4BP3, KRT18P25, AC004129.9, EEF1B2P4, SPATA2L, CTC-550B14.1, RPSAP39, KRT18P28, RPL23AP96, PPIAP23, RP11-983G14.3, PFDN4,
ATP6AP1, ZG16B, HSPB1P1, RPSAP19, AC007365.4, RPL7AP25, CCDC47, NOC2LP1, ANXA9, RPL13P12, RPS24P8, RPSAP7, RP11-184C23.1, BCAS2, RHOV, USP32, NELFCD, ARMC10P1, ATP5F1EP2, EIF4A1P4, RPL12P41, KRT18P10, RPL7AP66, AC104843.3, RPL13P,
SYT12, SP6, BOLA1, CTD-2192J16.15, RPL9P31, KRT18P50, RP11-324J13.1, RPSAP43, TACO1, AC073072.7, RPS17P2, RPSAP45, LAD1, RP11-448N11.2, RPSAP76, RP11-1085N6.1, SH3BGRL, THOC7, KRT18P35, ASCL2, NHERF1, RPL4P1, RP11-621K7.1, RAD51C, INPP5J,
RPL12P10, LMTK3, RPL23AP37, RPSAP8, PIAS3, ARHGDIG, RPSAP46, RPL18P11, TRBV20OR9-2, SYT3, KB-1683C8.1, HPDL, RP11-435F13.2, RP11-51F16.8, SDSL, TDRKH, RP11-630I5.1, AP1S1, BTF3P8, RP4-612B15.2, RPSAP5, RPSAP42, RPSAP49, RPL12P26, CEP15,
GOLT1A, PPDPF, KRT18P39, SPDEF, HMGN2P13, RPS15AP40, RPSAP14, RPSAP27, GYG1P3, RP11-183G22.1, C2CD4D, RPL7AP57, GALNT6, RPL12P19, RP11-133K1.1, EEIG2, RP11-507E23.1, RP11-399E6.2, KRT18P68, RP11-134F2.7, RP11-227H15.7, RPL7AP14, RPL7AP31, RPL4P2, PHB1P11,
ALG1L1P, AC005017.2, ALDH3B2, AC019050.1, KRT18P19, RP11-140L24.3, SLC25A43, RP11-93L14.1, STMN3, RP11-463O9.1, PRMT6, PHB1P3, RP11-277B15.1, CKMT1A, COX6B1P4, PTPMT1, RPSAP3, MRPL41, RPS15AP1, ST6GALNAC4, RPL7AP6, ASS1P9, AC016708.2, LLGL2, PNPO,
RPL23AP77, RP11-438P9.2, FAM178B, KRT8P7, GCSHP5, RPL36AP51, RP11-462L8.2, RP11-280O24.3, RPSAP2, VPS33B, H2AC10P, CASP14, FAM131C, GPR150, RPS2P48, RPL36AP10, PPIAL4D, IRX3, MANEAL, BCAS3, ZEB2P1, RPSAP47, RPSAP54, BMP5, RP11-8J23.1,
GJC3, RPSAP40, CTD-2325A15.3, ACOT4, P2RX2, GDPD3, TFF1, KRT8P40, RPL5P8, RPS10P27, CBX1P4, RP5-1106E3.1, SCDP1, RP11-10G12.1, CT47A1, PISD, RP11-389O22.5, RP11-6K23.1, RPL37P23, NME2, BTF3P5, COX5A, KRT18P65, KRT18P64, RPL12P34,
GRB2, INAFM1, KRT18P3, H2AJ, PSMD7, KRT8P20, RPSAP6, ZDHHC12, RP13-824C8.2, UFSP1, PGC, RPL12P35, AC073310.4, RP11-382M14.1, PADI3, RAB3A, RPS23P9, RPL13P2, RP11-1O7.1, PLPPR2, RP3-323B6.1, AP000620.1, RP11-346C16.4, RP11-24H1.1, RP11-242C24.2
